microRNA set: Hedgehog Signaling Pathway
Species: Mus musculus
Database: miEAA, miRPathDB WikiPathways mature

microRNAs (4):
- mmu-miR-29b-1-5p
- mmu-miR-125b-5p
- mmu-miR-3963
- mmu-miR-702-3p
